# Stolerman neurodevelopmental syndrome

Organism: Danio rerio
Source: Alliance of Genome Resources disease annotations
Evidence codes: IEA electronic annotation

A syndrome that is characterized by developmental delay, often with motor and speech delay, mildly impaired intellectual development (in most patients), learning difficulties, and behavioral abnormalities, including autism spectrum disorder and that has material basis in heterozygous mutation in the KDM6B gene on chromosome 17p13.

Associated genes (2):
- kdm6bb (lysine demethylase 6B b): implicated via orthology, IEA based on KDM6B (Hsa)
- kdm6ba (lysine demethylase 6Ba): implicated via orthology, IEA based on KDM6B (Hsa)

Identifier: DOID:0081443
Synonyms: KDM6B-RELATED CONDITION; KDM6B-RELATED DISORDERS; NEDCFSA; NEDSST; Neurodevelopmental Disorder with Coarse Facies and Mild Distal Skeletal Abnormalities
Parent terms: is a syndrome; is a Facies; is a Neurodevelopmental Disorders; is a Musculoskeletal Abnormalities
